Compound: o-(octahydro-1h-4,7-methanoinden-5-yl) hydrogen carbonodithioate
Species: Homo sapiens
Database: DSigDB
Evidence: ChEMBL activity

Targets (1):
- CBX1 (chromobox 1): Potency 39810.7 nM
